Gene list: TNF
Species: Homo sapiens
Database: Harmonizome dataset Guide to Pharmacology Protein Ligands of Receptors
Description: tumor necrosis factor. This gene encodes a multifunctional proinflammatory cytokine that belongs to the tumor necrosis factor (TNF) superfamily. This cytokine is mainly secreted by macrophages. It can bind to, and thus functions through its receptors TNFRSF1A/TNFR1 and TNFRSF1B/TNFBR. This cytokine is involved in the regulation of a wide spectrum of biological processes including cell proliferation, differentiation, apoptosis, lipid metabolism, and coagulation. This cytokine has been implicated in a variety of diseases, including autoimmune diseases, insulin resistance, and cancer. Knockout studies in mice also suggested the neuroprotective function of this cytokine. [provided by RefSeq, Jul 2008] (NCBI Entrez Gene Database, 7124)
Link: http://www.guidetopharmacology.org/GRAC/LigandDisplayForward?ligandId=7124
Set type: ligand (protein)
Association: receptor-ligand (protein) associations by expert curation
Measurement: association by literature curation

Genes (2):
TNFRSF1B, TNFRSF1A
